microRNA set: DNM1L
Species: Homo sapiens
Database: miEAA, NPInter mature

microRNAs (163):
hsa-miR-562, hsa-miR-130b-3p, hsa-miR-4263, hsa-miR-301b-3p, hsa-miR-1289, hsa-miR-494-3p, hsa-miR-1267, hsa-miR-578, hsa-miR-1262, hsa-miR-34c-3p, hsa-miR-3198, hsa-miR-432-3p, hsa-miR-549a-3p, hsa-miR-129-2-3p, hsa-miR-581, hsa-miR-143-3p, hsa-miR-4287, hsa-miR-19b-2-5p, hsa-miR-182-3p, hsa-miR-296-3p, hsa-miR-367-3p, hsa-miR-382-5p, hsa-miR-29c-3p, hsa-miR-4301, hsa-miR-204-5p,
hsa-miR-1910-5p, hsa-miR-3158-3p, hsa-miR-758-3p, hsa-miR-1266-5p, hsa-miR-1972, hsa-miR-571, hsa-miR-17-3p, hsa-miR-3140-3p, hsa-miR-3134, hsa-miR-921, hsa-miR-412-3p, hsa-miR-493-3p, hsa-miR-449b-3p, hsa-miR-378c, hsa-miR-938, hsa-miR-2054, hsa-miR-3131, hsa-miR-4309, hsa-miR-2115-3p, hsa-miR-1207-3p, hsa-miR-557, hsa-miR-4274, hsa-miR-1976, hsa-miR-621, hsa-miR-29b-2-5p,
hsa-miR-3129-5p, hsa-miR-16-2-3p, hsa-miR-124-3p, hsa-miR-1246, hsa-miR-410-3p, hsa-miR-375-3p, hsa-miR-421, hsa-miR-7-2-3p, hsa-miR-498-5p, hsa-miR-633, hsa-miR-335-3p, hsa-miR-378a-3p, hsa-miR-548s, hsa-miR-586, hsa-miR-142-3p, hsa-miR-548c-3p, hsa-miR-542-3p, hsa-miR-409-3p, hsa-miR-4259, hsa-miR-205-3p, hsa-miR-25-3p, hsa-miR-1322, hsa-miR-588, hsa-miR-3201, hsa-miR-1278,
hsa-miR-1304-5p, hsa-miR-10a-3p, hsa-miR-611, hsa-miR-203a-3p, hsa-miR-31-3p, hsa-miR-1287-5p, hsa-miR-452-3p, hsa-miR-770-5p, hsa-miR-1200, hsa-miR-649, hsa-miR-7-1-3p, hsa-miR-449c-3p, hsa-miR-1469, hsa-miR-1827, hsa-miR-653-5p, hsa-miR-3065-3p, hsa-miR-2052, hsa-miR-125b-2-3p, hsa-miR-659-3p, hsa-miR-27a-3p, hsa-miR-942-5p, hsa-miR-615-3p, hsa-miR-937-3p, hsa-miR-4277, hsa-miR-3123,
hsa-miR-27b-3p, hsa-miR-490-3p, hsa-miR-4269, hsa-miR-218-1-3p, hsa-miR-186-3p, hsa-miR-4255, hsa-miR-30e-3p, hsa-miR-513a-3p, hsa-miR-3148, hsa-miR-188-3p, hsa-miR-3147, hsa-miR-10b-3p, hsa-miR-3182, hsa-miR-664a-3p, hsa-miR-140-3p, hsa-miR-623, hsa-miR-495-3p, hsa-miR-3128, hsa-miR-520a-3p, hsa-miR-205-5p, hsa-miR-183-3p, hsa-miR-338-3p, hsa-miR-1286, hsa-miR-34a-3p, hsa-miR-3185,
hsa-miR-195-3p, hsa-miR-545-3p, hsa-miR-4326, hsa-miR-29a-3p, hsa-miR-587, hsa-miR-4318, hsa-miR-4310, hsa-miR-525-3p, hsa-miR-211-5p, hsa-miR-1468-5p, hsa-miR-616-3p, hsa-miR-579-3p, hsa-miR-1305, hsa-miR-592, hsa-miR-644a, hsa-miR-3145-3p, hsa-miR-888-3p, hsa-miR-450b-3p, hsa-miR-19b-1-5p, hsa-miR-590-3p, hsa-miR-629-3p, hsa-miR-449a, hsa-miR-21-3p, hsa-miR-4279, hsa-miR-3187-3p,
hsa-miR-4324, hsa-miR-221-3p, hsa-miR-1236-3p, hsa-miR-382-3p, hsa-miR-3152-3p, hsa-miR-576-3p, hsa-miR-9-3p, hsa-miR-19a-3p, hsa-miR-219a-2-3p, hsa-miR-507, hsa-miR-4254, hsa-miR-3127-5p, hsa-miR-141-3p
